Organism: Homo sapiens
Source: ChEA3 tissue library, heart
Content: genes co-expressed with the factor in samples of this tissue

Co-expressed genes (300):
CYGB PHF19 HIC1 CDC42EP5 RASSF1 NID1 ADAMTS15 LGALS3 H2AJ TNN CAVIN3 CDC25B EVA1B NKD2 EFNB1 RARA CYTH3 STMN3 S1PR2 SPRY1 CHSY1 SPON2 CLEC11A COL5A3 CYP26B1
MT3 PNCK ZNF395 TRIR BRF1 PHC2 HAAO COXFA4L2 ZC3HAV1L ZNF276 DNAL4 ARAP3 LRFN4 PCED1A CYBA VPS28 PRKAR1B ZFP36L2 AC012314.1 AC012314.2 AC012314.3 AC012314.4 AC012314.5 AC012314.6 RRAD
ERFE FAM20C EMILIN1 INTS15 CCN4 PCDH18 CTDSP1 MARCHF11 SSBP4 CETP NOTCH1 DDX49 ALAS2 ADORA2A CDKN2D ABHD17A ZBTB48 SYDE1 SLC66A2 B4GALNT3 GIT1 SOX8 LRP3 CCS PLAGL1
TCF19 GATA1 CHST2 GNA11 MUS81 GAS1 HBM MEPCE LRFN5 CHMP1A TBC1D10B CHST15 ACKR3 ACVRL1 JUN PPP1R37 MAP2K2 EPS8 CRIP1 HRAS SAYSD1 PAXX H6PD UCK1 ADORA2B
LLNLR-285B5.1 YJU2B CNTROB TATDN2 JOSD1 RGS12 IP6K1 SLC2A4RG R3HDM4 CNRIP1 MBD3 TIGD5 SH3BP2 POGLUT3 MCRIP1 SRF DOCK6 DENND2A DDAH2 ADRA1D TBC1D3D POLE4 IER5L NXT1 RPL10
OSBPL5 RAMP2 UNK ANKRD22 ANKRD54 HBG2 INPP5E NR2F1 RPS5 TYK2 CORO2B S1PR3 ANKRD13B ZNHIT1 ANGPTL4 FMNL3 TGFB1I1 LY6H ENKD1 RASIP1 PTGS2 C1QTNF2 ADGRA2 PHF2 ST6GALNAC4
GRK5 CREB5 PGAP3 SCT TFPI HIGD2A DUSP1 SIVA1 ARHGEF1 TSKU RASD2 RPS6KA4 KLHL22 XPNPEP1 STX5 PNMA1 SPRY2 IRF2BP1 SHC2 COL6A2 LCAT SH3BGR LTBP4 OXER1 MAPK11
IL3RA SRPX SPIDR PKD1P5 DACT2 COL3A1 RPIA EBF3 AFAP1L1 PPP1R15A ST3GAL4 RBMS1 POLD2 TSPAN9 CTDSP2 IL17RE RBCK1 UBTF RHEB TNFRSF1A FAM43A FRMD8 DLC1 SBNO2 EGFL7
USE1 CARS2 LRRC14 CTSL HSPBP1 PLXND1 LKAAEAR1 FBXL7 GPR153 RBM22 PTGFRN C1QTNF5 CIC CDC42EP4 TRIM3 FAAP100 TEDC1 HSF1 OGG1 CHLSN WT1 SGCE PTGIR FYN ACAP3
TWIST2 CCDC3 SLC43A3 SF3B5 TMEM91 CHKB PLA2G4A ECI1 MCL1 MIB2 NFE2 ARHGAP23 CALHM2 HSPB2 NOTCH3 PHOSPHO1 TPRA1 B3GNT9 VPS16 URGCP DPP7 HDAC7 GATA6 A4GALT SIRT6
FAM163B PHLDA1 MEOX1 CARD19 DPYSL2 TMCO4 METTL26 FHIP1B MB21D2 TSPAN4 MRPL23 NUCB1 PLSCR1 KCTD15 VILL QNG1 INTS11 PFKL EML3 AIP SLC2A9 HPS1 GAK NT5C EVL
RBM23 HSPB1 EXOC3L1 CTBP1 POLG VARS2 SGTA DCHS1 C1QL1 CCDC8 RBP7 CCL21 CLASRP DRG2 MYC ARHGAP4 HS6ST1 GUK1 MLLT1 PRTFDC1 RP5-1056L3.3 C1QTNF1 SPON1 ADCY3 ELOVL2

Transcription factor: TCF21 (transcription factor 21)
